Gene set: IST-MES1
Species: Homo sapiens
Database: Harmonizome dataset GDSC Cell Line Gene Expression Profiles
Description: disease: mesothelioma (Cell Line Ontology, CLO_0006972)
Set type: cell line
Association: gene-cell line associations by differential expression of gene across cell lines
Measurement: gene expression by microarray

High expression (212):
ATP2C1, SARM1, PRPS1, EHD1, MCOLN1, DVL3, BDKRB1, PLXDC1, NAGPA, DYNC1H1, TRAPPC2L, OXTR, WNT2B, MMP15, AP2M1, SPEG, CPNE7, CAPNS1, CALB2, RTN4, NPPB, PEF1, RNH1, ATP6V1A, REC8,
SLC2A6, GDF5, SMPD3, FZD2, DSTN, EPB41L5, FSTL3, DRAM1, THBS3, ABI3BP, CADM3, PGLS, HSD17B2, ANGPTL3, LSS, ZDHHC7, KIR2DS3, TBC1D2B, AP3D1, SLC4A2, CCDC93, AKT2, STAT3, CDH4, SCAMP4,
PKD2, CPA4, RGS3, ASAP1-IT1, NAGLU, LMNA, TBC1D13, ATP6V0D1, ATP6V0E1, TMSB10, KIAA0513, COLGALT1, DOCK5, STAM, DUSP3, RAB13, VTN, SBSPON, ARL8B, ALDH1A2, CCNA1, CUL4B, MYLK, FPR1, EPB42,
CD14, PVALB, PTPN1, CAMK2A, GRN, PPP2R1A, VAT1, HBBP1, MICA, NDUFA13, DLG1, HBA1, PLEC, FOLR3, PNMA3, GIPC1, PDE6B, CLN3, GRINA, CUTA, COMMD9, PAMR1, NAPA, CDC42EP2, FLJ11710,
LMO4, ACKR1, UBTD1, GNPDA1, BNC1, ECI2, PIEZO2, GPX4, LAMP1, CNTN5, UPK3B, CX3CR1, ZFAND3, ANXA2, HCRTR1, MXD4, ASIC3, OLFML1, KCNE1, HBA2, PEA15, INHA, THBS2, CERT1, GABARAP,
SMAD3, ABCF3, SQLE, PRMT2, EXOC7, ACLY, UQCR11, TNFSF8, TMCC2, NPC2, TBCE, UBXN6, RAB11FIP5, GATB, DHCR7, PLS3, FLNC, EXT1, MATN2, TNXB, NDUFB7, RPS27L, ITSN1, DHCR24, CDK20,
RHOC, MAPK3, ADGRB1, COL4A1, ARHGEF17, NXN, SHISAL1, RGS6, IQCK, HACL2, MYH9, MEGF6, AMHR2, ALDH1A3, NFIC, PIP5K1C, RTL8C, ANXA2P1, STK25, HECTD3, RXFP3, GALNS, NPEPL1, CUL7, RAB3GAP1,
OPTN, GPRC5B, INTS3, NENF, ZNF219, SLC16A2, NAGK, IFNA10, GNG12, SLC38A6, BNC2, CDS2, CTSA, OR10J1, DCTN1, RAB1A, WWC2, CRIP1, ELOVL1, TMEM43, PFDN1, FOLH1B, CA5A, ATP6V1H, GATA4,
COL4A2, SH3TC1, PITPNM3, PEPD, SLC7A9, VGLL3, STXBP2, CRIM1, DSTYK, UCP3, GHRHR, KLF7

Low expression (189):
UBE3C, PUM3, DUSP12, TOP3B, PRKCE, ACOX3, CRYZL1, CDK11B, SYN2, SYNE2, DENND4A, TUBGCP5, R3HCC1, MAPK1, NMD3, RNASEH1, CLSTN1, INVS, THUMPD2, MAP2K1, ZNF230, AFG2B, SFXN1, TNFRSF14, PUM2,
LPIN2, SLC33A1, PDE4B, SNRK, HSD17B8, LMAN1, LTN1, XBP1, PLEKHF2, PEX19, CYLC2, SNAP29, CRKL, DCP2, GALK2, LAIR2, ANKRD49, NSUN6, HYAL2, PLEKHG6, MRPS30, EXOC4, ZNF552, SRP72, ZNF365,
STAT5B, ADGRG6, NUP88, PDE8A, POU4F1, SLC15A2, TADA2A, PAAF1, SMARCA2, SLC16A10, DRG1, GPN3, MAPKAPK5, TMEM165, MAP3K2, VAMP4, ADNP2, KLHL20, GCLC, CCS, SRSF8, CEP192, ISG20L2, STK38L, FOCAD,
ELP4, PRRC2C, NRBF2, EIF2B4, PPP1R2, MEG3, EXOC1, TRAF3IP3, METTL4, WDR41, ZFP37, DNAL4, CIDEB, MRPL16, DHODH, H2BC4, ATP6V0A2, FAM149B1, TENT5A, FDX1, CCT3, SLC27A5, ZBTB25, STN1, RIOK3,
MYCL, CEP83, JAK2, ZBTB44, SIRT4, ELL, BCAP29, EWSR1, RYK, MRPL42, ZNF480, INTS12, MREG, WBP4, SIAH2, ZBTB14, SYNPO2, FBXO28, SNAP25, COL5A2, KDM1A, MARS1, TBPL1, AKAP11, BRD1,
RUNX2, OR12D2, UBE2V2, MLLT10, SMCHD1, POLB, ALG9, ZNF329, RBBP8, RCBTB1, SMC6, KLHL26, SS18L2, TMEM144, SLC49A3, TMEM168, GRIA1, AGT, ZNF253, PGM1, GMEB1, TFDP2, DEDD, ZSCAN32, PPARA,
CASP8AP2, PRIM1, CISH, PRKAA1, MBTPS2, BCOR, DIS3, CDH9, CALML3, MED21, THOC7, SRGAP3, ACP1, METTL13, MRE11, QRICH1, CHIC2, H1-6, TBC1D31, CEP57, EIPR1, POLM, GTF2F2, ARID3B, SS18L1,
TMEM50B, AQR, NF2, TARS1, TCEA1, PPP3CB, FRAT2, SFMBT1, SDHB, ITSN2, CCDC91, RBM26, MCRS1, SERP1
